Disease: Hereditary atrial fibrillation
Species: Homo sapiens
Database: Orphanet rare diseases and associated genes
Description: Familial atrial fibrillation is a rare, genetically heterogenous cardiac disease characterized by erratic activation of the atria with an irregular ventricular response, in various members of a single family. It may be asymptomatic or associated with palpitations, dyspnea and light-headedness. Concomitant rhythm disorders and cardiomyopathies are frequently reported.
Identifier: ORPHA:334
Parent terms: is a Genetic cardiac rhythm disease

Associated genes (24):
- KCNJ2 (potassium inwardly rectifying channel subfamily J member 2): disease-causing germline mutation(s) (gain of function), PMID:15922306
- NUP155 (nucleoporin 155): disease-causing germline mutation(s) (loss of function), PMID:19070573
- TTN (titin): major susceptibility factor, PMID:30333491
- MYL4 (myosin light chain 4): disease-causing germline mutation(s), PMID:27066836
- GATA4 (GATA binding protein 4): disease-causing germline mutation(s) (loss of function), PMID:21708142 PMID:21874226 PMID:22552926
- KCNJ3 (potassium inwardly rectifying channel subfamily J member 3): disease-causing germline mutation(s), PMID:30764634
- GATA5 (GATA binding protein 5): disease-causing germline mutation(s) (loss of function), PMID:22483626 PMID:23175127 PMID:23295592
- KCNQ1 (potassium voltage-gated channel subfamily Q member 1): disease-causing germline mutation(s) (gain of function), PMID:12522251 PMID:22471742
- SCN2B (sodium voltage-gated channel beta subunit 2): disease-causing germline mutation(s) (loss of function), PMID:19808477
- SCN1B (sodium voltage-gated channel beta subunit 1): candidate gene tested, (not yet assessed) PMID:19808477
- KCNA5 (potassium voltage-gated channel subfamily A member 5): disease-causing germline mutation(s) (loss of function), PMID:19343045 PMID:16772329
- GJA5 (gap junction protein alpha 5): disease-causing germline mutation(s), PMID:20650941
- ABCC9 (ATP binding cassette subfamily C member 9): candidate gene tested, (not yet assessed) PMID:17245405
- SCN3B (sodium voltage-gated channel beta subunit 3): disease-causing germline mutation(s) (loss of function), PMID:20558140 PMID:21051419
- SCN5A (sodium voltage-gated channel alpha subunit 5): disease-causing germline mutation(s) (gain of function), PMID:18929244 PMID:18378609 PMID:24582607
- GATA6 (GATA binding protein 6): disease-causing germline mutation(s) (loss of function), PMID:22824924 PMID:22750565 PMID:22257684
- NKX2-5 (NK2 homeobox 5): disease-causing germline mutation(s) (loss of function), PMID:23525379 PMID:22818067
- SCN4B (sodium voltage-gated channel beta subunit 4): disease-causing germline mutation(s), PMID:23604097
- KCNJ5 (potassium inwardly rectifying channel subfamily J member 5): disease-causing germline mutation(s), PMID:30764634
- NPPA (natriuretic peptide A): disease-causing germline mutation(s), PMID:18614783
- KCNE1 (potassium voltage-gated channel subfamily E regulatory subunit 1): candidate gene tested, (not yet assessed) PMID:22471742
- PITX2 (paired like homeodomain 2): disease-causing germline mutation(s) (loss of function), PMID:24333117
- NKX2-6 (NK2 homeobox 6): major susceptibility factor, (not yet assessed) PMID:25319568
- KCNE2 (potassium voltage-gated channel subfamily E regulatory subunit 2): disease-causing germline mutation(s) (gain of function), PMID:15368194
